Organism: Homo sapiens
Source: Harmonizome dataset DisGeNET Gene-Disease Associations
Set type: disease
Association: gene-disease associations curated from genetic association studies
Measurement: genetic association by data aggregation from genome-wide association and other genetic association studies

Genes (11):
- C9orf72 (C9orf72-SMCR8 complex subunit)
- CHMP2B (charged multivesicular body protein 2B)
- FA2H (fatty acid 2-hydroxylase)
- GJB1 (gap junction protein beta 1)
- GRN (granulin precursor)
- IFNG (interferon gamma)
- MAPT (microtubule associated protein tau)
- PSEN1 (presenilin 1)
- TMEM106B (transmembrane protein 106B)
- TREM2 (triggering receptor expressed on myeloid cells 2)
- VCP (valosin containing protein)

Set: Broca Aphasia
Link: https://www.disgenet.org/browser/0/1/0/C0003550
